acetyl-CoA metabolic process (GO:0006084)
Caenorhabditis elegans, WormEnrichr library GO Biological Process AutoRIF Predicted zscore

Set type: genes predicted for the term from their co-expression with genes already linked to it

Genes (200):
aagr-1, aagr-2, abt-4, acds-10, acer-1, acl-7, aco-2, acs-14, acs-19, acs-5, ads-1, adt-2, akap-1, alh-1, alh-11, alh-3, alh-8, ampd-1, asp-2, asp-5, asp-6, atn-1, azin-1, B0303.11, B0546.3,
bcat-1, C18B2.5, C23H3.2, C32F10.8, catp-7, cdap-2, cept-1, clh-1, cnnm-2, copb-1, copb-2, copg-1, cpl-1, cpna-1, cpt-2, csq-1, ctsa-2, dct-6, del-6, dhs-28, dlat-1, dlst-1, drh-2, ears-1, eat-6,
eelo-2, egl-4, elo-3, emb-8, erm-1, exc-15, F09G2.1, F28C1.3, F32B5.6, F42G2.2, F46H5.7, F55H12.3, fard-1, fat-2, fat-4, fat-6, fshr-1, gba-1, gck-3, gcp-2.1, gdh-1, ges-1, gldi-2, glt-1, gob-1,
gon-2, gpd-2, gpd-3, gpdh-3, gsy-1, gta-1, gtl-1, hipr-1, hir-1, hpd-1, hpo-34, hrg-11.3, hrg-11.4, hsp-6, hum-1, hxk-2, imph-1, ipgm-1, ipla-1, ipla-7, irg-7, itr-1, itx-1, K02D10.1, K02F3.2,
K07E3.4, kcc-1, kcc-2, kdin-1, klf-1, kola-2, kola-5, lec-1, lev-11, lfe-2, lpin-1, mak-1, math-26, math-3, mca-3, mdh-1, mma-1, mop-25.1, ncr-1, nep-17, nhr-27, nhr-5, nkb-1, nuo-5, ogdh-1,
par-1, pck-2, pes-7, pfas-1, pgm-1, pgm-2, pgp-11, pgp-3, pitr-1, plc-2, pld-1, pmt-1, pmt-2, pod-2, ppm-2, prel-3, ptpn-22, ptr-13, ptr-21, ptr-24, pyc-1, R07E3.1, R09H10.5, R31.2, rabx-5,
rack-1, rde-12, rme-1, rpl-4, rps-3A, rps-4, rskn-2, scav-1, scav-2, sec-16A.1, sec-24.1, sma-10, smp-2, spl-1, spl-3, sptl-1, srdh-1, str-176, T02C5.1, T04A8.7, T19D12.2, T21C9.6, T28F3.8, tat-5, tbc-14,
tep-1, tkt-1, tmem-135, tpi-1, tps-2, tsn-1, tyr-4, unc-116, unk-1, vgln-1, vha-6, W09D10.4, wars-1, Y37D8A.2, Y37E3.17, Y39A1A.22, Y41D4A.4, Y47G6A.5, Y54E2A.4, Y70G10A.3, Y71G10AR.4, ZK121.2, ZK1320.9, zmp-4, ztf-17
